frequency of body bend variant WBPhenotype:0004023
Caenorhabditis elegans, WormEnrichr library Phenotypes WormBase 2018

Set type: genes associated with a phenotype

Genes (212):
npr-5, flp-17, snf-1, acr-23, ocr-4, sup-9, trp-4, ins-18, unc-42, gpa-3, cat-2, trpa-1, egl-5, lon-2, nlp-14, egl-46, gpa-12, sng-1, unc-118, 21ur-8078, unc-76, acr-15, T19C4.t1, egl-40, unc-69,
mec-10, nlp-12, unc-122, egl-49, C38D9.2, ins-3, unc-38, 21ur-7268, nlp-20, bas-1, acr-3, unc-14, unc-34, unc-108, T19C4.19, egl-31, acr-14, acr-10, ins-22, jnk-1, gpa-10, pdl-1, 21ur-4260, unc-3, snf-6,
acr-6, unc-80, daf-5, gar-2, egas-2, nlp-1, flp-28, egl-28, acr-18, del-4, unc-75, ins-16, unc-2, egl-14, acr-2, 21ur-14100, npr-11, unc-1, unc-101, dat-1, lov-1, dnc-1, egl-18, egas-3, acr-21,
C27H5.10, unc-32, flp-13, egl-23, egl-32, unc-127, flp-18, egl-19, egl-6, bar-1, unc-68, ins-25, egl-2, nlp-15, npr-1, acr-11, unc-86, dpy-20, basl-1, vab-7, trpl-5, del-7, acr-9, ins-27, C29E6.8,
unc-89, mir-124, unc-77, egl-12, gpa-13, osm-9, T10A3.5, trpa-2, unc-60, snf-9, egl-4, C15C8.6, ins-4, daf-7, gpa-15, npr-12, gpa-16, ets-10, mod-1, flp-20, sma-3, flp-6, npr-2, unc-104, ins-15,
flp-10, pcca-1, sem-4, unc-31, delm-1, gpa-2, egl-11, pkc-1, snf-10, frh-1, gpa-11, 21ur-4646, egl-7, lin-39, W07E11.1, flp-9, acd-5, unc-29, ocr-3, lev-1, syg-1, C27H5.9, npr-3, T19C4.12, ser-4,
K11G12.9, egl-50, egl-1, unc-8, daf-3, unc-10, gpc-1, egl-8, gpb-2, gpa-1, unc-26, egl-30, dop-4, unc-103, 21ur-5158, unc-116, apy-1, acr-19, snf-4, 21ur-2262, egl-9, egl-47, gpa-5, snf-5, flp-7,
unc-4, ins-2, asic-2, ZK1290.18, del-9, tyra-3, rab-3, F54E4.4, egl-15, T19C4.17, egl-27, nca-2, egl-21, eat-16, nlp-17, unc-44, unc-79, npr-4, sma-2, unc-18, delm-2, unc-37, dop-3, ins-30, ocrl-1,
egl-17, unc-115, ric-19, 21ur-13027, unc-40, C15C8.8, unc-55, T10A3.2, goa-1, pop-1, unc-16, tph-1
